GO term: cellular response to glycine
Species: Homo sapiens
Database: Gene Ontology annotations
Description: Any process that results in a change in state or activity of a cell (in terms of movement, secretion, enzyme production, gene expression, etc.) as a result of a glycine stimulus.
Identifier: GO:1905430
Synonyms: cellular response to aminoacetic acid; cellular response to aminoethanoic acid; cellular response to Gly; cellular response to glycin
Parent terms: is a cellular response to amino acid stimulus; is a cellular response to nitrogen compound; is a cellular response to oxygen-containing compound; is a response to glycine
Aspect: biological process
Evidence codes: IEA electronic annotation; ISS sequence or structural similarity

Genes annotated directly (2):
- GRIA1 (glutamate ionotropic receptor AMPA type subunit 1): involved in, IEA
- FYN (FYN proto-oncogene, Src family tyrosine kinase): involved in, IEA; ISS PMID:17526495
